# L-glutamine transport

Organism: Escherichia coli K-12
Source: Gene Ontology annotations
Aspect: biological process
Evidence codes: EXP inferred from experiment; IBA biological aspect of ancestor

The directed movement of glutamine, 2-amino-4-carbamoylbutanoic acid, into, out of or within a cell, or between cells, by means of some agent such as a transporter or pore.

Genes annotated directly (4):
- glnH (L-glutamine ABC transporter periplasmic binding protein): acts upstream of or within, EXP PMID:3027504
- glnP (L-glutamine ABC transporter membrane subunit): acts upstream of or within, EXP PMID:3027504 | involved in, IBA
- glnQ (L-glutamine ABC transporter ATP binding subunit): acts upstream of or within, EXP PMID:3027504
- gltK (glutamate/aspartate ABC transporter membrane subunit GltK): involved in, IBA

Identifier: GO:0006868
Parent terms: is a neutral amino acid transport; is a L-amino acid transport
Child terms with annotated genes: L-glutamine import across plasma membrane (3)
